# CD274

Organism: Homo sapiens
Source: miEAA, NPInter mature

microRNAs (55):
hsa-miR-1283, hsa-miR-130a-3p, hsa-miR-141-3p, hsa-miR-302e, hsa-miR-520e-3p, hsa-miR-497-3p, hsa-miR-15b-3p, hsa-miR-194-5p, hsa-miR-520a-5p, hsa-miR-503-5p, hsa-miR-373-3p, hsa-miR-526b-3p, hsa-miR-302d-3p, hsa-miR-16-1-3p, hsa-miR-130b-3p, hsa-miR-15a-3p, hsa-miR-520c-3p, hsa-miR-4295, hsa-miR-216a-3p, hsa-miR-338-3p, hsa-miR-646, hsa-miR-607, hsa-miR-519d-3p, hsa-miR-382-3p, hsa-miR-421,
hsa-miR-520d-5p, hsa-miR-520b-3p, hsa-miR-499a-3p, hsa-miR-802, hsa-miR-20b-3p, hsa-miR-93-3p, hsa-miR-199b-5p, hsa-miR-454-3p, hsa-miR-302a-3p, hsa-miR-545-3p, hsa-miR-106a-3p, hsa-miR-199a-5p, hsa-miR-934, hsa-miR-1273c, hsa-miR-195-3p, hsa-miR-3129-5p, hsa-miR-16-2-3p, hsa-miR-372-3p, hsa-miR-106b-3p, hsa-miR-3122, hsa-miR-513b-5p, hsa-miR-187-3p, hsa-miR-302b-3p, hsa-miR-301a-3p, hsa-miR-3666,
hsa-miR-301b-3p, hsa-miR-670-5p, hsa-miR-302c-3p, hsa-miR-3143, hsa-miR-424-3p
